Organism: Mus musculus
Source: Alliance of Genome Resources disease annotations
Evidence codes: IEA electronic annotation; TAS traceable author statement

Associated genes (42):
- Cd40lg (CD40 ligand): marker via orthology, IEA based on CD40LG (Hsa)
- Apob (apolipoprotein B): implicated via orthology, IEA based on APOB (Hsa)
- Gstt1 (glutathione S-transferase, theta 1): implicated via orthology, IEA based on GSTT1 (Hsa)
- C3 (complement component 3): implicated via orthology, IEA based on C3 (Hsa)
- Cd36 (CD36 molecule): marker via orthology, IEA based on CD36 (Hsa)
- Hmox1 (heme oxygenase 1): marker via orthology, IEA based on HMOX1 (Hsa) | implicated via orthology, IEA based on Hmox1 (Rno)
- F2 (coagulation factor II): marker via orthology, IEA based on F2 (Hsa)
- Gstm2 (glutathione S-transferase, mu 2): implicated via orthology, IEA based on GSTM1 (Hsa)
- Hbb-bh0 (hemoglobin, beta, pseudogene bh0): implicated via orthology, IEA based on HBG2 (Hsa)
- Alad (aminolevulinate, delta-, dehydratase): implicated via orthology, IEA based on ALAD (Hsa)
- Gpx1 (glutathione peroxidase 1): implicated via orthology, IEA based on GPX1 (Hsa)
- Hba-a2 (hemoglobin alpha, adult chain 2): marker via orthology, IEA based on HBA2 (Hsa)
- Nppb (natriuretic peptide type B): marker via orthology, IEA based on NPPB (Hsa)
- Cfb (complement factor B): marker via orthology, IEA based on CFB (Hsa)
- Tgfb1 (transforming growth factor, beta 1): marker via orthology, IEA based on TGFB1 (Hsa)
- Hba-a1 (hemoglobin alpha, adult chain 1): marker via orthology, IEA based on HBA2 (Hsa)
- Bcl11a (BCL11 transcription factor A): implicated via orthology, IEA based on BCL11A (Hsa)
- Gstm1 (glutathione S-transferase, mu 1): implicated via orthology, IEA based on GSTM1 (Hsa)
- Hbb-bh1 (hemoglobin Z, beta-like embryonic chain): implicated via orthology, IEA based on HBG2 (Hsa)
- Pgf (placental growth factor): marker via orthology, IEA based on PGF (Hsa)
- Gstm3 (glutathione S-transferase, mu 3): implicated via orthology, IEA based on GSTM1 (Hsa)
- Nos3 (nitric oxide synthase 3, endothelial cell): implicated via orthology, IEA based on NOS3 (Hsa)
- H2-Ab1 (histocompatibility 2, class II antigen A, beta 1): implicated via orthology, IEA based on HLA-DQB1 (Hsa)
- F3 (coagulation factor III, tissue factor): marker via orthology, IEA based on F3 (Hsa)
- Cyp2c38 (cytochrome P450, family 2, subfamily c, polypeptide 38): implicated via orthology, IEA based on CYP2C19 (Hsa)
- Cyp2c50 (cytochrome P450, family 2, subfamily c, polypeptide 50): implicated via orthology, IEA based on CYP2C19 (Hsa)
- Cyp2c29 (cytochrome P450, family 2, subfamily c, polypeptide 29): implicated via orthology, IEA based on CYP2C19 (Hsa)
- Pon1 (paraoxonase 1): marker via orthology, IEA based on PON1 (Hsa)
- Gstm6 (glutathione S-transferase, mu 6): implicated via orthology, IEA based on GSTM1 (Hsa)
- Hmbs (hydroxymethylbilane synthase): implicated via orthology, IEA based on HMBS (Hsa)
- Hk1 (hexokinase 1): marker via orthology, IEA based on HK1 (Hsa)
- Cyp2c39 (cytochrome P450, family 2, subfamily c, polypeptide 39): implicated via orthology, IEA based on CYP2C19 (Hsa)
- Hbb-y (hemoglobin Y, beta-like embryonic chain): implicated via orthology, IEA based on HBE1 (Hsa)
- Gch1 (GTP cyclohydrolase 1): implicated via orthology, IEA based on GCH1 (Hsa)
- Pecam1 (platelet/endothelial cell adhesion molecule 1): marker via orthology, IEA based on PECAM1 (Hsa)
- Ackr1 (atypical chemokine receptor 1): implicated via orthology, IEA based on ACKR1 (Hsa)
- Slc4a1 (solute carrier family 4 (anion exchanger), member 1): implicated via orthology, IEA based on SLC4A1 (Hsa)
- Mthfr (methylenetetrahydrofolate reductase): implicated via orthology, IEA based on MTHFR (Hsa)
- Tnf (tumor necrosis factor): marker via orthology, IEA based on TNF (Hsa)
- Mbl2 (mannose-binding lectin (protein C) 2): implicated via orthology, IEA based on MBL2 (Hsa)
- Spta1 (spectrin alpha, erythrocytic 1): implicated, TAS (Spta1<sph-ha>) PMID:8355480
- Cyp2c37 (cytochrome P450, family 2. subfamily c, polypeptide 37): implicated via orthology, IEA based on CYP2C19 (Hsa)

Further genes annotated to more specific terms (7):
- Cttn (cortactin)
- Hbb-b1 (hemoglobin, beta adult major chain)
- Hbb-b2 (hemoglobin, beta adult minor chain)
- Hbb-bh2 (hemoglobin beta, bh2)
- Hbb-bs (hemoglobin, beta adult s chain)
- Hbb-bt (hemoglobin, beta adult t chain)
- Vegfa (vascular endothelial growth factor A)

Disease: sickle cell anemia
A sickle cell disease that is characterized by the replacement of both of the beta-globin subunits in hemoglobin with hemoglobin S, resulting in a low number of red blood cells, repeated infections, and periodic episodes of pain.
Identifier: DOID:10923
Synonyms: drepanocytosis; HbS disease; HbSS disease; Hb-SS disease without crisis; hemoglobin S disease; hemoglobin S diseases
Parent terms: is a autosomal recessive disease; is a sickle cell disease
Child terms with annotated genes: acute chest syndrome (14)
